Organism: Homo sapiens
Source: TFLink, small- and large-scale evidence (part 3 of 3)

Targets, continued:
RFWD3, RFX1, RFX2, RFX3, RFX5, RFXANK, RFXAP, RGCC, RGL3, RGMB, RGN, RGP1, RGS10, RGS14, RGS20, RGS3, RGS5, RHBDD2, RHBDF1, RHCE, RHEX, RHNO1, RHOA, RHOBTB2, RHOC,
RHOF, RHOG, RHOQ, RHOT1, RHOT2, RHOU, RIBC1, RIC1, RIC8A, RICTOR, RIDA, RIF1, RIGI, RILP, RILPL1, RILPL2, RIMOC1, RIN1, RING1, RINT1, RIOK1, RIOK2, RIOK3, RIOX2, RIPK4,
RIPOR1, RIT1, RITA1, RLF, RLIG1, RLIM, RMC1, RMDN1, RMI1, RMI2, RMND1, RMND5A, RMND5B, RMP64, RNASE4, RNASEH1, RNASEH2A, RNASEH2C, RNASEK, RNASEK-C17orf49, RND1, RND2, RNF103, RNF111, RNF114,
RNF115, RNF123, RNF126, RNF13, RNF130, RNF138, RNF14, RNF141, RNF144B, RNF145, RNF149, RNF157, RNF166, RNF168, RNF169, RNF170, RNF185, RNF187, RNF19A, RNF213, RNF214, RNF216, RNF220, RNF227, RNF25,
RNF26, RNF34, RNF38, RNF4, RNF40, RNF41, RNF43, RNF44, RNF5, RNF6, RNF7, RNGTT, RNH1, RNMT, RNPEP, RNPS1, RO60, ROBO3, ROCK1, ROCK2, ROGDI, ROM1, ROMO1, ROR1, RORC,
RP2, RP9, RPA1, RPA2, RPAIN, RPE, RPF1, RPF2, RPGR, RPGRIP1, RPH3AL, RPL10, RPL10A, RPL11, RPL13, RPL13A, RPL14, RPL15, RPL17, RPL17-C18orf32, RPL18, RPL19, RPL21, RPL22, RPL22L1,
RPL23, RPL23A, RPL24, RPL26, RPL26L1, RPL27, RPL27A, RPL28, RPL29, RPL3, RPL30, RPL31, RPL32, RPL34, RPL35, RPL35A, RPL36, RPL36A, RPL36A-HNRNPH2, RPL36AL, RPL37, RPL37A, RPL38, RPL39, RPL4,
RPL41, RPL5, RPL6, RPL7, RPL7A, RPL7L1, RPL8, RPL9, RPLP0, RPLP1, RPLP2, RPN1, RPN2, RPP14, RPP21, RPP38, RPP40, RPRD1A, RPRD1B, RPRD2, RPS10, RPS10-NUDT3, RPS11, RPS12, RPS14,
RPS15, RPS15A, RPS16, RPS17, RPS18, RPS19, RPS19BP1, RPS2, RPS20, RPS21, RPS23, RPS24, RPS25, RPS26, RPS27, RPS27A, RPS27L, RPS28, RPS29, RPS3, RPS3A, RPS4X, RPS4Y1, RPS5, RPS6,
RPS6KA1, RPS6KA3, RPS6KA4, RPS6KA5, RPS6KB1, RPS6KB2, RPS6KC1, RPS6KL1, RPS7, RPS8, RPS9, RPSA, RPTOR, RPUSD1, RPUSD2, RPUSD4, RRAGC, RRAS, RRBP1, RREB1, RRM1, RRM2B, RRN3, RRP1, RRP12,
RRP15, RRP1B, RRP36, RRP7A, RRP8, RRP9, RRS1, RSAD1, RSBN1, RSBN1L, RSL1D1, RSL24D1, RSPH3, RSPRY1, RSRC1, RSRC2, RSRP1, RSU1, RTEL1, RTF1, RTF2, RTKN, RTL10, RTN4, RTN4IP1,
RTTN, RUFY1, RUFY3, RUMY1, RUMY2, RUNDC3A, RUNDC3B, RUNX1, RUSC1, RUSF1, RWDD1, RWDD2A, RWDD2B, RWDD3, RXRB, RYK, S100A10, S100A14, S100A16, S100A2, S100A4, S100P, S100PBP, SAA4, SAAL1,
SAC3D1, SACK1D, SACK1G, SACK1H, SACM1L, SACS, SAE1, SAFB, SAFB2, SAMD13, SAMM50, SAMTOR, SANBR, SAP18, SAP30, SAPCD2, SAR1B, SARAF, SARDH, SARS1, SARS2, SART1, SASH1, SASS6, SAT1,
SATB2, SAV1, SAXO2, SAXO4, SAXO6, SBDS, SBNO1, SBNO2, SC5D, SCAF11, SCAF4, SCAF8, SCAI, SCAMP1, SCAMP2, SCAMP3, SCAMP4, SCAMP5, SCAND1, SCAND3, SCAP, SCAPER, SCARB1, SCARB2, SCD,
SCFD1, SCFD2, SCG3, SCGN, SCLT1, SCLY, SCMH1, SCN4B, SCN8A, SCN9A, SCNM1, SCNN1A, SCO1, SCO2, SCOC, SCP2, SCPEP1, SCRIB, SCRN1, SCRN3, SCRT1, SCYL1, SCYL2, SDAD1, SDC1,
SDC2, SDCBP, SDCBP2, SDCCAG8, SDE2, SDF2, SDF2L1, SDHA, SDHAF2, SDHAF3, SDHAF4, SDHB, SDHC, SDHD, SDR39U1, SDSL, SEC11A, SEC13, SEC14L1, SEC14L5, SEC16A, SEC22A, SEC22B, SEC22C, SEC23A,
SEC23B, SEC24A, SEC24B, SEC24C, SEC31A, SEC61A1, SEC61A2, SEC61G, SEC62, SECISBP2, SECISBP2L, SECTM1, SEH1L, SEL1L, SELENBP1, SELENOF, SELENOH, SELENOI, SELENOK, SELENOP, SELENOS, SEM1, SEMA3B, SEMA3G, SEMA4C,
SEMA4G, SEMA6A, SEMA6C, SENP1, SENP3, SENP5, SENP6, SEPHS1, SEPSECS, SEPTIN1, SEPTIN10, SEPTIN7, SEPTIN9, SERBP1, SERF2, SERGEF, SERINC1, SERINC4, SERINC5, SERPINA1, SERPINA11, SERPINA5, SERPINA6, SERPINB1, SERPINB6,
SERPINE1, SERPINF1, SERPINF2, SERPINH1, SERPINI1, SERTAD2, SERTAD3, SESN1, SESTD1, SET, SETD1B, SETD2, SETD3, SETD5, SETD9, SETDB1, SETDB2, SETMAR, SETX, SEZ6L2, SF1, SF3A1, SF3A2, SF3A3, SF3B1,
SF3B2, SF3B3, SF3B4, SF3B5, SF3B6, SFMBT1, SFPQ, SFSWAP, SFT2D1, SFT2D2, SFT2D3, SFXN4, SGF29, SGK2, SGK3, SGMS1, SGO1, SGO2, SGPL1, SGPP1, SGSM3, SGTA, SH2B1, SH2B2, SH2D6,
SH3BGR, SH3BGRL2, SH3BP1, SH3BP2, SH3BP4, SH3BP5L, SH3D19, SH3GL1, SH3PXD2A, SH3PXD2B, SH3RF2, SH3TC1, SH3YL1, SHANK2, SHARPIN, SHB, SHC1, SHC2, SHCBP1, SHH, SHISA5, SHLD2, SHMT1, SHMT2, SHOC2,
SHPK, SHQ1, SIAE, SIAH2, SIDT2, SIGMAR1, SIK2, SIKE1, SIL1, SIN3A, SINHCAF, SIPA1, SIRAL1, SIRPA, SIRT1, SIRT3, SIRT6, SIVA1, SIX1, SKA1, SKA2, SKA3, SKAP2, SKIC8, SKIDA1,
SKP1, SKP2, SLAIN2, SLBP, SLC10A3, SLC10A7, SLC11A2, SLC12A1, SLC12A2, SLC12A4, SLC12A5, SLC12A6, SLC12A9, SLC13A3, SLC15A4, SLC16A1, SLC16A3, SLC16A5, SLC16A6, SLC17A2, SLC17A5, SLC17A9, SLC18B1, SLC19A1, SLC19A2,
SLC19A3, SLC1A4, SLC1A5, SLC20A1, SLC20A2, SLC22A15, SLC22A31, SLC22A9, SLC23A1, SLC23A2, SLC24A1, SLC25A1, SLC25A10, SLC25A12, SLC25A13, SLC25A15, SLC25A16, SLC25A19, SLC25A20, SLC25A22, SLC25A25, SLC25A26, SLC25A28, SLC25A29, SLC25A3,
SLC25A30, SLC25A32, SLC25A35, SLC25A39, SLC25A42, SLC25A43, SLC25A45, SLC25A46, SLC25A5, SLC25A51, SLC25A6, SLC26A1, SLC26A2, SLC27A1, SLC27A2, SLC27A3, SLC27A4, SLC27A5, SLC29A1, SLC29A3, SLC2A10, SLC2A11, SLC2A13, SLC2A14, SLC2A4,
SLC2A4RG, SLC2A8, SLC2A9, SLC30A5, SLC30A6, SLC30A9, SLC31A2, SLC33A1, SLC33A2, SLC34A1, SLC35A1, SLC35A2, SLC35A3, SLC35A5, SLC35B1, SLC35B2, SLC35B3, SLC35D1, SLC35D2, SLC35D4, SLC35E1, SLC35E2A, SLC35E2B, SLC35F2, SLC35F5,
SLC35F6, SLC35G1, SLC35G2, SLC35H1, SLC36A4, SLC37A3, SLC38A1, SLC38A12, SLC38A2, SLC38A4, SLC38A5, SLC38A6, SLC38A8, SLC38A9, SLC39A1, SLC39A10, SLC39A11, SLC39A13, SLC39A14, SLC39A3, SLC39A4, SLC39A5, SLC39A6, SLC39A8, SLC39A9,
SLC3A2, SLC40A1, SLC41A2, SLC41A3, SLC43A1, SLC44A1, SLC44A3, SLC44A4, SLC45A4, SLC49A3, SLC49A4, SLC4A11, SLC4A1AP, SLC4A2, SLC50A1, SLC51B, SLC52A2, SLC5A2, SLC5A3, SLC5A6, SLC60A1, SLC60A2, SLC61A1, SLC66A2, SLC66A3,
SLC67A1, SLC67A2, SLC68A1, SLC6A11, SLC6A9, SLC71A1, SLC71A2, SLC71A3P, SLC75A1, SLC7A11, SLC7A2, SLC7A5, SLC7A6, SLC7A6OS, SLC7A7, SLC9A1, SLC9A5, SLC9A7, SLC9A8, SLC9B1, SLC9B2, SLC9D1, SLCO2B1, SLCO4C1, SLF1,
SLF2, SLFN5, SLIRP-OT1, SLK, SLMAP, SLU7, SLX4, SLX9, SMAD2, SMAD3, SMAD4, SMAD5, SMAD7, SMAGP, SMARCA2, SMARCA4, SMARCAD1, SMARCAL1, SMARCC1, SMARCC2, SMARCD1, SMARCD2, SMC1A, SMC2, SMC3,
SMC4, SMC5, SMCHD1, SMCR8, SMDT1, SMG1, SMG5, SMG7, SMG8, SMG9, SMIM10L1, SMIM12, SMIM13, SMIM14, SMIM15, SMIM19, SMIM26, SMIM29, SMIM30, SMIM7, SMIM8, SMN1, SMOC1, SMOX, SMPD2,
SMPD4, SMPDL3A, SMS, SMU1, SMUG1, SMURF1, SMURF2, SMYD4, SMYD5, SNAI1, SNAP23, SNAP47, SNAPC1, SNAPC3, SNAPC4, SND1, SNF8, SNIP1, SNORC, SNRK, SNRNP200, SNRNP25, SNRNP27, SNRNP35, SNRNP70,
SNRPA, SNRPA1, SNRPB, SNRPB2, SNRPC, SNRPD1, SNRPD2, SNRPD3, SNRPE, SNRPF, SNRPG, SNTB2, SNTG1, SNU13, SNUPN, SNX1, SNX10, SNX15, SNX16, SNX17, SNX18, SNX2, SNX22, SNX25, SNX27,
SNX3, SNX30, SNX31, SNX33, SNX5, SNX7, SNX8, SOAT2, SOCS1, SOCS4, SOCS5, SOCS6, SOCS7, SOD1, SOD2, SON, SORBS3, SORL1, SORT1, SOS1, SOWAHB, SOWAHC, SOWAHD, SOX12, SOX13,
SOX5, SOX7, SOX9, SP110, SP140L, SP3, SP5, SP7, SPA17, SPAG16, SPAG4, SPAG7, SPART, SPAST, SPATA1, SPATA13, SPATA17, SPATA2, SPATA20, SPATA24, SPATA2L, SPATA33, SPATA4, SPATA6L, SPATS2L,
SPC24, SPC25, SPCS1, SPCS2, SPECC1L, SPEF2, SPEN, SPG11, SPG7, SPHK1, SPHK2, SPICE1, SPIN1, SPIN2B, SPIN3, SPINK9, SPIRE1, SPIRE2, SPMIP4, SPMIP6, SPON2, SPOP, SPOPL, SPOUT1, SPPL2B,
SPPL3, SPRED1, SPRED2, SPRY1, SPRY2, SPRYD3, SPRYD4, SPRYD7, SPSB3, SPTAN1, SPTBN1, SPTY2D1, SQOR, SQSTM1, SRA1, SRARP, SRBD1, SRC, SRCAP, SRD5A1, SREBF1, SREBF2, SREK1, SREK1IP1, SRFBP1,
SRGAP1, SRGAP2, SRGAP2C, SRM, SRP14, SRP19, SRP54, SRP68, SRP72, SRPK1, SRPRA, SRPRB, SRRD, SRRM1, SRRM2, SRRM3, SRRM5, SRRT, SRSF1, SRSF10, SRSF11, SRSF2, SRSF3, SRSF5, SRSF7,
SRSF8, SRSF9, SS18L1, SSB, SSBP1, SSBP4, SSC4D, SSH1, SSH3, SSNA1, SSR1, SSR2, SSR3, SSR4, SSRP1, SSTR5, SSUH2, ST13, ST3GAL1, ST3GAL3, ST3GAL4, ST6GALNAC6, ST7, ST7L, STAG2,
STAM, STAM2, STAMBP, STAP2, STARD10, STARD13, STARD3, STARD3NL, STARD5, STARD6, STARD7, STAT1, STAT2, STAT3, STAT6, STAU1, STAU2, STC2, STEAP1, STEEP1, STIL, STIM1, STIM2, STIP1, STK10,
STK16, STK25, STK26, STK3, STK32C, STK33, STK35, STK36, STK38, STK38L, STK4, STK40, STMN1, STMN3, STMP1, STN1, STOML1, STOML2, STOX1, STRADA, STRADB, STRAP, STRIP1, STRN3, STT3A,
STT3B, STUB1, STX10, STX12, STX16, STX16-NPEPL1, STX18, STX2, STX3, STX4, STX5, STX7, STX8, STXBP1, STXBP5, STXBP6, STYXL1, SUB1, SUCLG1, SUCO, SUDS3, SUGCT, SUGP2, SULT1A2, SULT1C2,
SULT2A1, SULT6B1, SUMF1, SUMF2, SUMO2, SUN2, SUN3, SUPT16H, SUPT20H, SUPT3H, SUPT5H, SUPT7L, SUPV3L1, SURF1, SURF2, SURF6, SUSD1, SUSD2, SUV39H1, SUV39H2, SUZ12, SVBP, SVIP, SVOP, SWAP70,
SYAP1, SYCE3, SYDE1, SYMPK, SYN3, SYNCRIP, SYNE1, SYNE4, SYNGAP1, SYNGR4, SYNJ1, SYNJ2, SYNJ2BP, SYNJ2BP-COX16, SYNM, SYNRG, SYP, SYPL1, SYS1, SYS1-DBNDD2, SYT7, SYT8, SYTL1, SYVN1, SZRD1,
SZT2, TAB1, TAB2, TACC2, TACC3, TACO1, TADA1, TAF10, TAF11, TAF12, TAF13, TAF15, TAF1A, TAF1B, TAF1C, TAF2, TAF3, TAF4, TAF4B, TAF5, TAF5L, TAF6, TAF6L, TAF7, TAF8,
TAF9, TAFA2, TAFA5, TAFAZZIN, TALDO1, TAMALIN, TANGO2, TANGO6, TANK, TAOK1, TAOK2, TAOK3, TAP1, TAPT1, TARBP1, TARBP2, TARDBP, TARS1, TARS2, TAS1R1, TAS2R14, TASOR, TASOR2, TATDN1, TATDN2,
TATDN3, TAX1BP1, TAX1BP3, TBC1D1, TBC1D10B, TBC1D12, TBC1D13, TBC1D14, TBC1D15, TBC1D16, TBC1D19, TBC1D2, TBC1D20, TBC1D22A, TBC1D23, TBC1D31, TBC1D32, TBC1D4, TBC1D5, TBC1D7, TBC1D8, TBC1D8B, TBC1D9B, TBCB, TBCC,
TBCD, TBCE, TBCEL, TBCK, TBK1, TBKBP1, TBL1X, TBL1XR1, TBL3, TBX10, TBX3, TBX6, TCAF1, TCAIM, TCEA1, TCEA2, TCEAL8, TCEANC2, TCERG1, TCF12, TCF3, TCF7L2, TCFL5, TCHP, TCIRG1,
TCP1, TCP11L2, TCTA, TCTN1, TCTN3, TDG, TDP1, TDRD7, TDRKH, TEAD1, TEAD2, TEAD4, TECR, TEDC1, TEF, TEFM, TELO2, TENT2, TENT4A, TENT4B, TENT5A, TEPSIN, TERF2, TERF2IP, TERT,
TES, TESK1, TET1, TEX10, TEX14, TEX2, TEX261, TEX9, TF, TFAM, TFAP4, TFB2M, TFDP1, TFDP2, TFE3, TFEB, TFIP11, TFPT, TFR2, TFRC, TGDS, TGFA, TGFB1, TGFB3, TGFBI,
TGFBR2, TGFBR3, TGFBRAP1, TGIF1, TGIF2, TGOLN2, THADA, THAP1, THAP12, THAP2, THAP3, THAP4, THAP5, THAP6, THAP7, THAP8, THAP9, THBS4, THEM4, THG1L, THOC1, THOC2, THOC3, THOC5, THOC6,
THOC7, THOP1, THPO, THTPA, THUMPD2, TIA1, TIAL1, TICAM1, TICAM2, TICRR, TIGD1, TIGD2, TIGD4, TIGD5, TIMM10, TIMM10B, TIMM13, TIMM17A, TIMM21, TIMM22, TIMM23, TIMM29, TIMM44, TIMM50, TIMM8A,
TIMM8B, TIMMDC1, TINAGL1, TINF2, TIPARP, TIPE1, TIPIN, TIPRL, TJAP1, TJP1, TK1, TK2, TKFC, TKT, TLCD1, TLCD2, TLCD3B, TLE3, TLE6, TLK1, TLK2, TLL2, TLN1, TLN2, TLNRD1,
TM2D1, TM2D2, TM2D3, TM4SF1, TM4SF5, TM6SF2, TM7SF2, TM7SF3, TMA16, TMA7, TMBIM1, TMC6, TMC7, TMCC1, TMCC3, TMCO1, TMCO4, TMED1, TMED10, TMED2, TMED3, TMED4, TMED6, TMED7, TMED9,
TMEM101, TMEM106A, TMEM11, TMEM116, TMEM120A, TMEM121, TMEM126A, TMEM126B, TMEM127, TMEM128, TMEM129, TMEM131, TMEM131L, TMEM134, TMEM135, TMEM138, TMEM140, TMEM143, TMEM144, TMEM147, TMEM14A, TMEM14B, TMEM14C, TMEM150B, TMEM161A,
TMEM161B, TMEM165, TMEM167A, TMEM167B, TMEM169, TMEM170B, TMEM175, TMEM177, TMEM179B, TMEM18, TMEM182, TMEM183A, TMEM186, TMEM187, TMEM192, TMEM198, TMEM203, TMEM205, TMEM208, TMEM209, TMEM214, TMEM216, TMEM217, TMEM219, TMEM220,
TMEM222, TMEM223, TMEM230, TMEM232, TMEM234, TMEM242, TMEM248, TMEM254, TMEM255A, TMEM256, TMEM256-PLSCR3, TMEM258, TMEM259, TMEM263, TMEM268, TMEM35B, TMEM38A, TMEM39A, TMEM39B, TMEM41A, TMEM42, TMEM43, TMEM44, TMEM45A, TMEM50A,
TMEM50B, TMEM51, TMEM52, TMEM59, TMEM60, TMEM62, TMEM63B, TMEM64, TMEM68, TMEM69, TMEM70, TMEM79, TMEM80, TMEM86B, TMEM87A, TMEM87B, TMEM91, TMEM97, TMEM98, TMF1, TMOD3, TMPO, TMPPE, TMPRSS6, TMPRSS9,
TMTC4, TMUB1, TMX2, TMX4, TNFAIP1, TNFAIP3, TNFRSF10A, TNFRSF10C, TNFRSF12A, TNFRSF21, TNFSF13, TNFSF4, TNIP1, TNIP2, TNK2, TNKS2, TNPO1, TNPO2, TNPO3, TNRC6A, TNRC6B, TNS2, TNS3, TOB2, TOE1,
TOGARAM1, TOLLIP, TOM1, TOM1L1, TOM1L2, TOMM20, TOMM20L, TOMM22, TOMM34, TOMM6, TOMM7, TOMM70, TONSL, TOP1, TOP1MT, TOP2A, TOP2B, TOP3A, TOP3B, TOPBP1, TOR1A, TOR1AIP1, TOR1AIP2, TOR1B, TOR2A,
TOR3A, TOR4A, TOX4, TP53, TP53BP1, TP53BP2, TP53I3, TP53INP1, TPCN1, TPD52, TPD52L2, TPGS1, TPH2, TPK1, TPM1, TPM3, TPM4, TPMT, TPR, TPRA1, TPRG1L, TPRKB, TPRN, TPST1, TPX2,
TRA2A, TRA2B, TRAF2, TRAF7, TRAIP, TRAK2, TRAM1, TRAM2, TRAP1, TRAPPC10, TRAPPC14, TRAPPC2, TRAPPC2B, TRAPPC3, TRAPPC4, TRAPPC5, TRAPPC6B, TRAPPC8, TRAPPC9, TRDMT1, TREX1, TRIAP1, TRIB1, TRIB3, TRIM11,
TRIM13, TRIM14, TRIM15, TRIM24, TRIM25, TRIM26, TRIM27, TRIM28, TRIM32, TRIM33, TRIM35, TRIM39, TRIM4, TRIM41, TRIM46, TRIM47, TRIM5, TRIM50, TRIM52, TRIM56, TRIM65, TRIM74, TRIM8, TRIOBP, TRIP10,
TRIP11, TRIP13, TRIP4, TRIR, TRIT1, TRMT1, TRMT10C, TRMT11, TRMT13, TRMT2A, TRMT44, TRMT5, TRMT6, TRMT61A, TRMT61B, TRNP1, TRNT1, TROAP, TRPC1, TRPC4AP, TRPM7, TRPV2, TRUB2, TSACC, TSC1,
TSC22D1, TSC22D2, TSEN15, TSEN34, TSEN54, TSFM, TSG101, TSGA10, TSHZ1, TSKU, TSLIG1, TSLIG2, TSLIG3A, TSLIG3B, TSLIG3C, TSN, TSNARE1, TSNAX, TSNAX-DISC1, TSNAXIP1, TSPAN1, TSPAN10, TSPAN12, TSPAN3, TSPAN31,
TSPAN4, TSPAN6, TSPYL4, TSR1, TSR3, TSSK3, TSSK6, TST, TSTD2, TSTD3P, TTBK2, TTC1, TTC12, TTC13, TTC14, TTC17, TTC19, TTC21B, TTC23, TTC23L, TTC27, TTC28, TTC3, TTC33, TTC38,
TTC39A, TTC39C, TTC4, TTC6, TTC7A, TTC8, TTC9C, TTF1, TTI1, TTI2, TTL, TTLL1, TTLL12, TTLL13, TTLL4, TTLL9, TTPAL, TTYH1, TUBA1B, TUBA1C, TUBA4A, TUBB, TUBB2A, TUBB2B, TUBB3,
TUBB4B, TUBD1, TUBGCP3, TUBGCP6, TUFM, TUFT1, TULP3, TULP4, TUSC2, TUT1, TUT4, TUT7, TVP23B, TVP23C, TWF2, TWNK, TWSG1, TXLNA, TXLNG, TXN, TXNDC11, TXNDC12, TXNDC15, TXNDC17, TXNDC5,
TXNDC9, TXNIP, TXNL1, TXNL4A, TXNL4B, TXNRD1, TXNRD2, TXNRD3, TYK2, TYMP, TYMS, TYRO3, TYSND1, TYW1, TYW1B, TZMP1, U2AF1, U2AF2, U2SURP, UAP1, UAP1L1, UBA2, UBA3, UBA52, UBA6,
UBAC1, UBAC2, UBALD1, UBAP2, UBAP2L, UBASH3B, UBB, UBC, UBE2A, UBE2C, UBE2D1, UBE2D2, UBE2D3, UBE2D4, UBE2E3, UBE2F, UBE2F-SCLY, UBE2G2, UBE2I, UBE2J1, UBE2J2, UBE2L3, UBE2N, UBE2O, UBE2Q1,
UBE2Q2, UBE2R2, UBE2S, UBE2T, UBE2V1, UBE2V2, UBE2W, UBE2Z, UBE3A, UBE3C, UBE3D, UBE4A, UBE4B, UBFD1, UBIAD1, UBL7, UBN1, UBN2, UBOX5, UBP1, UBQLN1, UBQLN2, UBQLN4, UBR1, UBR2,
UBR4, UBR5, UBR7, UBTD1, UBTF, UBXN1, UBXN11, UBXN2A, UBXN2B, UBXN4, UBXN6, UBXN7, UCHL3, UCHL5, UCKL1, UCP2, UEVLD, UFC1, UFD1, UFM1, UFSP1, UGCG, UGDH, UGGT1, UGGT2,
UGP2, UGT2A3, UHMK1, UHRF1, UHRF2, UIMC1, ULBP1, ULK3, UMPS, UNC13A, UNC13D, UNC45A, UNC50, UNC79, UNC93B1, UPF1, UPF2, UPK3BL1, UPP1, UPP2, UQCC1, UQCC2, UQCC3, UQCC4, UQCC5,
UQCC6, UQCR11, UQCRC1, UQCRQ, URB1, URB2, URGCP, URGCP-MRPS24, URI1, URM1, UROD, USB1, USE1, USF2, USO1, USP1, USP10, USP11, USP12, USP13, USP14, USP16, USP2, USP20, USP22,
USP24, USP25, USP28, USP3, USP30, USP31, USP32, USP33, USP35, USP36, USP38, USP39, USP4, USP40, USP42, USP45, USP46, USP48, USP49, USP54, USP7, USP8, USPL1, UTP11, UTP14A,
UTP15, UTP18, UTP25, UTP3, UTP4, UTP6, UTS2B, UVRAG, UXS1, VAC14, VAMP2, VAMP3, VAMP4, VAMP8, VANGL1, VAPA, VARS1, VARS2, VASN, VASP, VAV2, VCF1, VCF2, VCL, VCP,
VCPIP1, VCPKMT, VDAC1, VDAC2, VEGFA, VEZF1, VGF, VGLL4, VHL, VIL1, VILL, VIPAS39, VIRMA, VKORC1, VLDLR, VMA12, VMA22, VMAC, VMP1, VOPP1, VPS11, VPS13A, VPS13B, VPS16, VPS18,
VPS25, VPS26B, VPS26C, VPS28, VPS33A, VPS33B, VPS36, VPS37A, VPS37C, VPS37D, VPS39, VPS45, VPS4B, VPS51, VPS52, VPS53, VPS72, VPS8, VPS9D1, VRK1, VRK3, VRTN, VSIG10, VSNL1, VTA1,
VTI1A, VTI1B, VWA1, VWA7, VWA8, WAC, WARS1, WARS2, WASF1, WASF2, WASHC2A, WASHC2C, WASHC3, WASHC5, WBP1, WBP11, WBP4, WDCP, WDFY1, WDHD1, WDPCP, WDR1, WDR11, WDR12, WDR13,
WDR18, WDR19, WDR20, WDR24, WDR25, WDR26, WDR27, WDR31, WDR33, WDR36, WDR4, WDR41, WDR43, WDR45, WDR45B, WDR53, WDR55, WDR5B, WDR6, WDR62, WDR7, WDR70, WDR73, WDR74, WDR75,
WDR77, WDR81, WDR82, WDR83, WDR83OS, WDR89, WDR91, WDR93, WDSUB1, WDTC1, WEE1, WFDC3, WHAMM, WHR1, WIPI1, WIPI2, WIZ, WNK1, WNK4, WNT10A, WNT2B, WRAP53, WRAP73, WRNIP1, WSB1,
WSB2, WTAP, WTIP, WWC1, WWC2, WWC3, WWP1, WWP2, WWTR1, XBP1, XIAP, XKR9, XPA, XPC, XPNPEP3, XPO1, XPO4, XPO5, XPO6, XPO7, XPOT, XRCC3, XRCC4, XRCC5, XRCC6,
XRN2, XRRA1, XTBD1, XXYLT1, XYLB, XYLT2, YAE1, YAF2, YAP1, YARS1, YARS2, YBEY, YBX1, YBX3, YDJC, YIF1A, YIF1B, YIPF2, YIPF3, YIPF4, YIPF5, YIPF6, YIPF7, YJU2, YKT6,
YLPM1, YME1L1, YPEL3, YPEL5, YRDC, YTHDC1, YTHDC2, YTHDF1, YTHDF3, YWHAB, YWHAE, YWHAG, YWHAH, YWHAQ, YWHAZ, YY1, ZAP70, ZBED1, ZBED11, ZBED4, ZBED5, ZBED6, ZBED8, ZBED8L, ZBTB1,
ZBTB10, ZBTB11, ZBTB14, ZBTB17, ZBTB18, ZBTB20, ZBTB24, ZBTB3, ZBTB33, ZBTB34, ZBTB35, ZBTB37, ZBTB38, ZBTB4, ZBTB40, ZBTB41, ZBTB44, ZBTB45, ZBTB48, ZBTB49, ZBTB6, ZBTB7A, ZBTB7B, ZBTB9, ZC2HC1C,
ZC3H10, ZC3H11A, ZC3H12A, ZC3H12C, ZC3H12D, ZC3H14, ZC3H18, ZC3H3, ZC3H4, ZC3H6, ZC3H7A, ZC3H7B, ZC3HAV1, ZC3HAV1L, ZCCHC14, ZCCHC18, ZCCHC2, ZCCHC4, ZCCHC8, ZCRB1, ZCWPW1, ZCWPW2, ZDBF2, ZDHHC16, ZDHHC17,
ZDHHC18, ZDHHC21, ZDHHC24, ZDHHC3, ZDHHC4, ZDHHC6, ZDHHC7, ZDHHC8, ZER1, ZFAND1, ZFAND2B, ZFAND4, ZFAND5, ZFAND6, ZFHX2, ZFHX3, ZFP1, ZFP14, ZFP30, ZFP36, ZFP36L1, ZFP36L2, ZFP62, ZFP64, ZFP69,
ZFP82, ZFP90, ZFPL1, ZFPM1, ZFTRAF1, ZFX, ZFY, ZFYVE21, ZFYVE26, ZFYVE27, ZGPAT, ZHX2, ZIM2, ZKSCAN1, ZKSCAN2, ZKSCAN4, ZKSCAN8, ZMAT1, ZMAT3, ZMAT5, ZMIZ1, ZMPSTE24, ZMYM1, ZMYM2, ZMYM6,
ZMYND11, ZMYND12, ZMYND15, ZMYND19, ZMYND8, ZNF106, ZNF107, ZNF112, ZNF117, ZNF12, ZNF121, ZNF133, ZNF134, ZNF136, ZNF138, ZNF140, ZNF142, ZNF143, ZNF146, ZNF148, ZNF155, ZNF160, ZNF165, ZNF169, ZNF180,
ZNF181, ZNF184, ZNF19, ZNF195, ZNF197, ZNF2, ZNF20, ZNF200, ZNF202, ZNF205, ZNF207, ZNF212, ZNF213, ZNF217, ZNF219, ZNF222, ZNF225, ZNF226, ZNF227, ZNF232, ZNF234, ZNF235, ZNF236, ZNF24, ZNF248,
ZNF253, ZNF256, ZNF260, ZNF263, ZNF264, ZNF267, ZNF268, ZNF273, ZNF274, ZNF276, ZNF28, ZNF280A, ZNF280B, ZNF280C, ZNF280D, ZNF282, ZNF283, ZNF286A, ZNF292, ZNF296, ZNF3, ZNF300, ZNF316, ZNF317, ZNF318,
ZNF319, ZNF320, ZNF324, ZNF326, ZNF329, ZNF331, ZNF333, ZNF335, ZNF33B, ZNF341, ZNF343, ZNF345, ZNF350, ZNF354B, ZNF358, ZNF367, ZNF383, ZNF384, ZNF385A, ZNF391, ZNF394, ZNF395, ZNF396, ZNF397, ZNF398,
ZNF408, ZNF41, ZNF414, ZNF417, ZNF419, ZNF420, ZNF425, ZNF429, ZNF43, ZNF430, ZNF431, ZNF432, ZNF436, ZNF443, ZNF444, ZNF451, ZNF460, ZNF461, ZNF468, ZNF473, ZNF48, ZNF483, ZNF484, ZNF485, ZNF487,
ZNF490, ZNF491, ZNF496, ZNF500, ZNF501, ZNF503, ZNF507, ZNF510, ZNF512, ZNF512B, ZNF513, ZNF514, ZNF516, ZNF517, ZNF518A, ZNF519, ZNF525, ZNF526, ZNF528, ZNF529, ZNF540, ZNF543, ZNF544, ZNF546, ZNF551,
ZNF554, ZNF555, ZNF556, ZNF557, ZNF558, ZNF561, ZNF562, ZNF563, ZNF564, ZNF565, ZNF567, ZNF569, ZNF57, ZNF570, ZNF572, ZNF573, ZNF574, ZNF576, ZNF580, ZNF581, ZNF585B, ZNF587, ZNF587B, ZNF592, ZNF593,
ZNF594, ZNF596, ZNF598, ZNF600, ZNF605, ZNF606, ZNF609, ZNF613, ZNF614, ZNF615, ZNF616, ZNF620, ZNF622, ZNF625, ZNF625-ZNF20, ZNF627, ZNF628, ZNF629, ZNF638, ZNF639, ZNF644, ZNF649, ZNF652, ZNF653, ZNF654,
ZNF658, ZNF66, ZNF660, ZNF664, ZNF669, ZNF670, ZNF670-ZNF695, ZNF672, ZNF674, ZNF675, ZNF678, ZNF680, ZNF682, ZNF684, ZNF687, ZNF688, ZNF689, ZNF696, ZNF697, ZNF7, ZNF70, ZNF703, ZNF704, ZNF706, ZNF708,
ZNF709, ZNF710, ZNF713, ZNF714, ZNF721, ZNF724, ZNF737, ZNF738, ZNF740, ZNF746, ZNF747, ZNF749, ZNF761, ZNF764, ZNF765, ZNF766, ZNF768, ZNF77, ZNF771, ZNF773, ZNF775, ZNF778, ZNF781, ZNF783, ZNF784,
ZNF787, ZNF79, ZNF792, ZNF799, ZNF8, ZNF800, ZNF805, ZNF821, ZNF827, ZNF830, ZNF836, ZNF839, ZNF84, ZNF843, ZNF844, ZNF846, ZNF85, ZNF860, ZNF862, ZNF865, ZNF875, ZNF91, ZNF92, ZNFX1, ZNG1A,
ZNG1B, ZNG1C, ZNG1E, ZNHIT1, ZNHIT2, ZNHIT3, ZNHIT6, ZNRD2, ZNRF2, ZNRF3, ZPR1, ZRANB2, ZSCAN12, ZSCAN16, ZSCAN21, ZSCAN23, ZSCAN26, ZSCAN30, ZSCAN31, ZSCAN5A, ZSCAN9, ZSWIM1, ZSWIM4, ZSWIM6, ZSWIM7,
ZSWIM8, ZSWIM9, ZW10, ZWILCH, ZZZ3

Transcription factor: DMAP1 (DNA methyltransferase 1 associated protein 1)
